Transcription factor: RFX7 (regulatory factor X7)
Species: Homo sapiens
Database: ChEA3 tissue library, fibroblast
Content: genes co-expressed with the factor in samples of this tissue

Co-expressed genes (300):
TJP1, EP300, HLA-DPA3, LEMD1, POU2F1, RP5-1155K23.4, PHB1P2, NR6A1, HLA-DPB2, AIF1, SETD5, ZNF462, RP11-520B13.8, INPP5F, PRRC2C, ALMS1, CNOT1, MED14, CHD7, CCND2, SMARCC1, TAS2R6P, OR13K1P, DGKK, B3GALT5,
EIF4EBP2, ESRP1, HMGB1P23, CBL, ACACA, TET1, NSD1, CTC-260E6.7, ABCF2P2, SPRY4, SLC2A3P1, PROSER1, RP3-425C14.7, TRIM24, BPTF, AK4, JMJD1C, CLCP1, MTCO3P35, GABRP, RP11-927P21.12, LIN28B, MYSM1, RP11-138C24.2, ANKRD17,
FNBP1L, SUMO2P2, RP11-78F17.3, KDM6A, H1-6, ZBTB39, PRR14L, PROM1, CBX5, RP11-255A11.4, AFF1, WFDC6, ZNF532, RAB25, NKAIN1, RBPMS2, ATP6V0E1P3, LRBA, CLASP1, WNK3, MRPS18AP1, TICRR, QSER1, KMT2A, SYT2,
MTRNR2L8, STRBP, CCDC6, HIVEP1, SMIM24, DUSP16, PHC1P1, AIG1P1, AC021876.4, TDRP, KB-1907C4.2, EMX1, RP11-420K14.3, PLCH1, AC109631.1, NLK, POGZ, DDX18, RP11-365D9.1, FAR2P2, ASXL2, PIK3C2A, FKBP1AP2, PTBP3, RASL11B,
USP44, BNIP3P39, BNIP3P22, AC104058.1, PHF21B, TRIM71, GABRB3, ATF7IP, VWDE, ANAPC1, AC010975.2, CKMT1A, H1-1, PHB1P13, ADD2, WNK1, AGO2, NANOG, GGA2, TAS2R3, JPH1, SCAF4, TTC9, MTRNR2L1, GABRQ,
MTATP6P22, TOX3, ZNF134, GABRB2, RBM12, KIF2A, FABP6, KIF21A, NDUFB8P1, AP000563.2, NUCLEOLIN, RP11-506H20.2, CDK12, PNN, ZNF728, BCL9, KDM1A, MED13, ADGRL2, USP9X, IGF2BP1, XPO7, NUP214, HTR7, OR5AW1P,
FXR1, ACVR2B, PAICS, VN1R51P, GRID2, CECR2, PREX2, GATAD2B, ARHGAP32, HUWE1, MROH3P, RP11-397K18.1, ZNF93, LRP8, DNAJA1P6, AFDN, L1TD1, CTD-2339M3.1, HSD11B2, JARID2, TESMIN, MLLT10, CRIPTO, RP11-185O21.1, PHLPP1,
PROKR1, PAK1, HCN4, PRKX, SLC7A3, RP11-15H20.8, SRRM2, FAM241B, RAPGEF5, FIGN, SMG1, SAP130, SEPHS1, LARP1, GRHL2, KLHL4, MEX3C, MBTD1, RP11-255H23.2, ADAM22, GRK3, BRAF, UTRN, PHF3, ZNF423,
USP24, PDE7A, UBE4B, MDN1, SMG7, OTUD4, RBM33, BEX2, RP11-667M19.9, ZNF609, WFDC2, GRPR, NMNAT2, P2RY1, BRWD3, ARFGEF1, VANGL2, HSD17B4, USP34, NASP, RP11-753E22.3, TCEAL2, SYT6, RPS15A, LRRN1,
NUP153, GPR19, RYR2, UBN2, PTPRZ1, MAL2, KLKB1, MTRNR2L11, AC012512.1, G3BP2, LRP6, ENTREP1, GRIP1, ICE1, EPHX3, ADCY2, HMX2, CTC-327F10.1, TAS2R60, C13orf42, FGFBP3, RNF38, CASK, CGNL1, CLDN34,
PEG3, CKMT1B, RP11-72I2.1, OR6X1, RP11-287J9.1, FAM169A, RCC2, MAT2A, BEND3, KLHL3, COBL, FHIP1A, SMG1P1, PPM1H, TAOK1, FGFR2, CHD8, PLAGL2, JADE1, RP11-173M1.5, MED12L, ADGRV1, CCNJ, GTF2I, RESF1,
AIF1L, CALB1, ITPR2, RP5-916O11.3, SEMA6A, IL17RD, RP11-5A11.2, ARID1A, FOXO1, NELL2, ZNF732, MACF1, SALL4, DDX17, CUX2, CALN1, EPB41, MAPK4, HIPK1, PHC1, FHDC1, SYNE2, SEPTIN3, OR13H1, RP11-107K17.2
